zeaxanthin biosynthetic process
Macaca mulatta, Gene Ontology annotations

The chemical reactions and pathways resulting in the formation of zeaxanthin.

Identifier: GO:1901827
Synonyms: zeaxanthin anabolism; zeaxanthin biosynthesis; zeaxanthin formation; zeaxanthin synthesis
Parent terms: is a xanthophyll biosynthetic process
Aspect: biological process
Evidence codes: IBA biological aspect of ancestor; IEA electronic annotation

Genes annotated directly (1):
- RPE65 (retinoid isomerohydrolase RPE65): involved in, IBA; IEA
